RNA catabolic process
Homo sapiens, Gene Ontology annotations

The chemical reactions and pathways resulting in the breakdown of RNA, ribonucleic acid, one of the two main type of nucleic acid, consisting of a long, unbranched macromolecule formed from ribonucleotides joined in 3',5'-phosphodiester linkage.

Identifier: GO:0006401
Synonyms: RNA breakdown; RNA catabolism; RNA degradation
Parent terms: is a RNA metabolic process; is a nucleic acid catabolic process
Child terms with annotated genes: RNA fragment catabolic process (1); mitochondrial RNA catabolic process (7); mRNA catabolic process (142); miRNA catabolic process (13); rRNA catabolic process (19); snRNA catabolic process (5); sno(s)RNA catabolic process (3); tRNA decay (13); DNA replication, removal of RNA primer (3); polyadenylation-dependent RNA catabolic process (2); RNA surveillance (46); CUT catabolic process (5); lncRNA catabolic process (2); pre-mRNA catabolic process (6)
Aspect: biological process
Evidence codes: IBA biological aspect of ancestor; IDA direct assay; IEA electronic annotation; IMP mutant phenotype; ISS sequence or structural similarity; NAS non-traceable author statement; TAS traceable author statement

Genes annotated directly (41):
- EXOSC5 (exosome component 5): involved in, IDA PMID:17174896; IDA PMID:20531386; IEA
- RBM26 (RNA binding motif protein 26): involved in, NAS PMID:35048984
- EXOSC6 (exosome component 6): involved in, IDA PMID:17174896; IDA PMID:20531386; IEA
- RNASE3 (ribonuclease A family member 3): involved in, TAS PMID:2745977
- PABPC4 (poly(A) binding protein cytoplasmic 4): involved in, TAS PMID:8524242
- EXOSC4 (exosome component 4): involved in, IDA PMID:17174896; IDA PMID:20531386; IEA
- RNASEH2C (ribonuclease H2 subunit C): involved in, IDA PMID:21177858; IEA; IBA
- RNASEH1 (ribonuclease H1): involved in, TAS PMID:9799596
- HNRNPD (heterogeneous nuclear ribonucleoprotein D): involved in, TAS PMID:10205060
- ZFC3H1 (zinc finger C3H1-type containing): involved in, NAS PMID:35048984
- ZCCHC8 (zinc finger CCHC-type containing 8): involved in, NAS PMID:21855801
- EXOSC10 (exosome component 10): involved in, IDA PMID:17174896; IDA PMID:20531386; TAS
- EXOSC1 (exosome component 1): involved in, IDA PMID:17174896; IDA PMID:20531386
- RNASEH2B (ribonuclease H2 subunit B): involved in, IDA PMID:21177858; IBA
- MTREX (Mtr4 exosome RNA helicase): involved in, NAS PMID:21855801; IDA PMID:29906447; NAS PMID:35048984; IEA; 1 more
- NCBP1 (nuclear cap binding protein subunit 1): involved in, IMP PMID:25578728
- EXOSC3 (exosome component 3): involved in, IDA PMID:17174896; IDA PMID:20531386
- EXOSC2 (exosome component 2): involved in, IDA PMID:17174896; IDA PMID:20531386
- EXOSC8 (exosome component 8): involved in, IDA PMID:17174896; IDA PMID:20531386; IEA
- ZC3H3 (zinc finger CCCH-type containing 3): involved in, NAS PMID:35048984
- EXOSC7 (exosome component 7): involved in, NAS PMID:11719186; IDA PMID:17174896; IDA PMID:20531386; IEA
- SUPV3L1 (Suv3 like RNA helicase): involved in, IMP PMID:18678873
- EXOSC9 (exosome component 9): involved in, IDA PMID:17174896; IDA PMID:20531386; IEA
- RNASEH2A (ribonuclease H2 subunit A): involved in, IDA PMID:21177858; TAS PMID:9789007
- DIS3L (DIS3 like exosome 3'-5' exoribonuclease): involved in, IDA PMID:20531386; IEA
- TENT4B (terminal nucleotidyltransferase 4B): involved in, TAS
- DBR1 (debranching RNA lariats 1): involved in, IBA
- TENT4A (terminal nucleotidyltransferase 4A): involved in, TAS; IEA
- RBM7 (RNA binding motif protein 7): involved in, NAS PMID:21855801
- XRN2 (5'-3' exoribonuclease 2): involved in, TAS PMID:10409438
- DIS3 (DIS3 exosome endoribonuclease and 3'-5' exoribonuclease): involved in, IDA PMID:17174896; TAS
- RNASET2 (ribonuclease T2): involved in, IDA PMID:22735700; IBA; IEA
- PPP1R8 (protein phosphatase 1 regulatory subunit 8): involved in, TAS PMID:9153239
- RNASE2 (ribonuclease A family member 2): involved in, TAS PMID:2734298
- RNASE6 (ribonuclease A family member 6): involved in, TAS PMID:8836175
- PNPT1 (polyribonucleotide nucleotidyltransferase 1): involved in, IDA PMID:18083836
- SIDT2 (SID1 transmembrane family member 2): involved in, ISS; IEA
- PABPN1 (poly(A) binding protein nuclear 1): involved in, NAS PMID:35048984
- RBM27 (RNA binding motif protein 27): involved in, NAS PMID:35048984
- STK31 (serine/threonine kinase 31): involved in, IBA
- ISG20 (interferon stimulated exonuclease gene 20): involved in, IDA PMID:11401564; IBA

Genes annotated directly: involved in, IEA (5):
- ERN1 (endoplasmic reticulum to nucleus signaling 1)
- ERN2 (endoplasmic reticulum to nucleus signaling 2)
- PARN (poly(A)-specific ribonuclease)
- SKIC2 (SKI2 subunit of superkiller complex)
- SKIC3 (SKI3 subunit of superkiller complex)

Complexes and other annotated entities (8):
- Cytoplasmic exosome complex, DIS3L variant: involved in, IDA PMID:20531386
- Cytoplasmic exosome complex, DIS3L-EXOSC10 variant: involved in, IDA PMID:20531386
- Exosome complex, DIS3 variant: involved in, IDA PMID:17174896
- Nuclear exosome complex, DIS3-EXOSC10 variant: involved in, IDA PMID:17174896
- Nuclear exosome targeting complex: involved in, NAS PMID:21855801
- Nucleolar exosome complex, EXOSC10 variant: involved in, IDA PMID:17174896
- Poly(A) tail exosome targeting complex, RBM26 variant: involved in, NAS PMID:35048984
- Poly(A) tail exosome targeting complex, RBM27 variant: involved in, NAS PMID:35048984

Further genes annotated to more specific terms (173):
CNOT11, CNOT2, LSM3, LSM4, RBX1, SMG9, SSB, LSM6, NCBP2L, DCP1B, EDC4, MTPAP, TRNT1, AGO3, RNPS1, DDX6, GSPT1, NUDT16, SMG6, INTS4, INTS3, EDC3, PDE12, DNA2, NCBP2,
SLFN13, ZC3H12A, DEDD2, HBS1L, PABPN1L, MTDH, THRAP3, CSTF2, INTS1, UPF3A, MAGOHB, UPF2, TESK1, RIOK3, SMG1, ATM, NOCT, EIF4E2, BICC1, METTL16, SWT1, DDX5, INTS9, ZSWIM8, PPP2R1A,
PDE6C, NBAS, MRTO4, ZFP36, SLFN12L, SNRPB, OIP5-AS1, SLFN5, INTS8, SMG8, AGO4, YTHDF2, TUT7, ELOC, TUT4, TUT1, SMG5, INTS11, SNRPF, SMG7, DICER1, DCP2, CNOT6, UPF1, GIGYF2,
LSM11, UPF3B, WDR82, INTS13, CPSF2, SNRPG, RNH1, HSPA1A, SNRPE, SAMD4B, ZFP36L1, CNOT9, NT5C3B, ARMC5, GRSF1, RBM8A, LSM14B, POP1, INTS14, CNOT6L, INTS15, RIDA, PPP2CA, SAMD4A, INTS6,
NANOS2, LSM10, SLFN12, LSM2, PATL2, RC3H1, N4BP2, INTS5, ANGEL2, ZCCHC7, REXO2, GTPBP1, EIF3E, AGO1, CNOT3, XRN1, RC3H2, PAN3, DHX34, MAGOH, CNOT1, NSUN4, TRIR, DIS3L2, CPSF3,
LIN28B, CNOT4, PNLDC1, TENT2, DCPS, CNOT12, CSDE1, HSPA1B, PNRC2, ZFP36L2, NUDT12, SYMPK, PELO, EIF4A3, ELOB, CTIF, INTS12, RNF10, SNRPD3, ZPR1, GIGYF1, NBDY, DXO, INTS2, INTS7,
ANG, ANGEL1, ZC3H4, CNOT7, ZNF598, LIN28A, LSM7, DCP1A, CNOT10, FEN1, SND1, INTS10, PYM1, SLFN14, SKIC8, CNOT8, ELAC2, PAN2, LSM1, PATL1, LSM5, C1QBP, PNRC1
